Organism: Saccharomyces cerevisiae S288C
Source: Saccharomyces Genome Database phenotype annotations

Genes whose perturbation gives this phenotype (5):
- MME1 (Mme1p): overexpression, classical genetics, mitochondrial Mg2+ concentration is decreased PMID:25585246
- MFM1 (Mfm1p): null, classical genetics, decreased mitochondrial Mg(2+) accumulation PMID:11254124; null, classical genetics, mitochondrial Mg2+ concentration is decreased PMID:25585246
- ALR1 (Mg(2+) transporter ALR1): null, classical genetics PMID:17926032
- MRS2 (Mrs2p): null, classical genetics, decreased mitochondrial Mg(2+) accumulation PMID:11254124
- VMA1 (H(+)-transporting V1 sector ATPase subunit A): null, classical genetics, magnesium-replete conditions PMID:19720860

Phenotype: chemical compound accumulation: decreased (magnesium(2+))
Parent terms: is a chemical compound accumulation: decreased
